pentose-phosphate shunt, non-oxidative branch
Escherichia coli K-12, Gene Ontology annotations

The branch of the pentose-phosphate shunt which does not involve oxidation reactions. It comprises a series of sugar phosphate interconversions, starting with ribulose 5-P and producing fructose 6-P and glyceraldehyde 3-P.

Identifier: GO:0009052
Synonyms: pentose phosphate pathway, non-oxidative branch; pentose phosphate shunt, non-oxidative branch; pentose-phosphate pathway, non-oxidative branch
Parent terms: is a generation of precursor metabolites and energy; is a glyceraldehyde-3-phosphate metabolic process; part of pentose-phosphate shunt
Aspect: biological process
Evidence codes: EXP inferred from experiment; IBA biological aspect of ancestor; IDA direct assay; IEA electronic annotation; IMP mutant phenotype

Genes annotated directly (5):
- rpe (ribulose-phosphate 3-epimerase): acts upstream of or within, EXP PMID:21402925 | involved in, IBA
- rpiA (ribose-5-phosphate isomerase A): involved in, IEA; IBA
- talB (transaldolase B): acts upstream of or within, IDA PMID:11298760 | involved in, IBA
- tktA (transketolase 1): acts upstream of or within, IMP PMID:4597996; IMP PMID:4902809 | involved in, IEA
- tktB (transketolase 2): acts upstream of or within, EXP PMID:8396116 | involved in, IEA

Genes annotated directly: involved in, IBA (4):
alsE rpiB sgcE talA
